cellular response to hydrostatic pressure
Homo sapiens, Harmonizome dataset GO Biological Process Annotations 2023

Any process that results in a change in state or activity of a cell (in terms of movement, secretion, enzyme production, gene expression, etc.) as a result of a hydrostatic pressure stimulus. Hydrostatic pressure is the force acting on an object in a system where the fluid is at rest (as opposed to moving). The weight of the fluid above the object creates pressure on it. (Gene Ontology, GO_0071464)

Link: http://amigo.geneontology.org/amigo/term/GO_0071464
Set type: biological process
Association: gene-biological process associations from curated gene annotations
Measurement: association by literature curation

Genes (2):
- PIK3CA (phosphatidylinositol-4,5-bisphosphate 3-kinase catalytic subunit alpha)
- PKD2 (polycystin 2, transient receptor potential cation channel)
